H3K27ac_fibroblast of lung_hg19_2
Homo sapiens, Harmonizome dataset ENCODE Histone Modification Site Profiles

Set type: histone modification site profile
Association: gene-histone modification site profile associations by modification of histone near gene in cell line
Measurement: histone DNA-binding by ChIP-seq

Genes (2162):
AAAS AADAT AAGAB AAK1 AAMDC AAMP AAR2 AARS1 AARS2 AARSD1 AASDH AASDHPPT AASS AATF ABCA1 ABCA11P ABCA15P ABCA5 ABCA6 ABCA7 ABCB10 ABCB6 ABCB7 ABCB8 ABCC1
ABCC10 ABCC2 ABCC4 ABCC5 ABCD1 ABCD3 ABCD4 ABCE1 ABCF2 ABCF3 ABHD10 ABHD11 ABHD12 ABHD13 ABHD14A ABHD14A-ACY1 ABHD14B ABHD15 ABHD17B ABHD17C ABHD18 ABHD2 ABHD3 ABHD4 ABHD8
ABI1 ABI2 ABI3BP ABL1 ABL2 ABLIM1 ABLIM3 ABRACL ABT1 ACAA1 ACAA2 ACACA ACAD10 ACAD11 ACAD8 ACAD9 ACADM ACADS ACADSB ACADVL ACAP2 ACAP3 ACAT1 ACAT2 ACBD3
ACBD4 ACBD5 ACBD6 ACCS ACD ACER2 ACER3 ACIN1 ACLY ACMSD ACO1 ACO2 ACOT11 ACOT13 ACOT2 ACOT7 ACOT9 ACOX1 ACOX2 ACOX3 ACP1 ACP2 ACP3 ACP6 ACSF2
ACSL3 ACSL4 ACTA2 ACTB ACTG1 ACTG2 ACTL10 ACTL6A ACTMAP ACTN1 ACTR10 ACTR1A ACTR1B ACTR2 ACTR3 ACTR3B ACTR5 ACTR6 ACTR8 ACTRT3 ACVR1 ACVR2A ACY1 ACYP1 ACYP2
ADAM10 ADAM17 ADAM19 ADAM33 ADAM9 ADAMTS1 ADAMTS10 ADAMTS12 ADAMTS14 ADAMTS3 ADAMTS4 ADAMTS5 ADAMTS6 ADAMTS7 ADAMTS9 ADAMTS9-AS2 ADAMTSL1 ADAP2 ADAR ADAT1 ADAT2 ADAT3 ADCK1 ADCK5 ADCY9
ADD3 ADGRA2 ADGRA3 ADGRE5 ADGRF3 ADGRG6 ADGRL2 ADGRL4 ADH5 ADHFE1 ADI1 ADIPOR1 ADIPOR2 ADISSP ADK ADM ADNP ADNP2 ADO ADORA2B ADORA3 ADPGK ADPRM ADPRS ADRB2
ADRM1 ADSL ADSS2 AEBP1 AEBP2 AEN AFAP1 AFF1 AFF4 AFG3L1P AFG3L2 AFTPH AGA AGAP1 AGAP11 AGAP3 AGBL2 AGBL3 AGBL5 AGFG1 AGFG2 AGGF1 AGK AGL AGO1
AGO2 AGO3 AGO4 AGPAT1 AGPAT3 AGPAT4 AGPAT4-IT1 AGPAT5 AGRN AGRP AGT AGTPBP1 AGTRAP AGXT2 AHCTF1 AHCYL1 AHCYL2 AHDC1 AHI1 AHNAK AHR AHSA1 AHSA2P AIDA AIFM1
AIFM2 AIG1 AIMP1 AIMP2 AIP AIRIM AJUBA AK2 AK3 AK7 AK9 AKAP1 AKAP10 AKAP11 AKAP12 AKAP13 AKAP7 AKAP8 AKAP8L AKAP9 AKIP1 AKIRIN1 AKIRIN2 AKR1A1 AKR1B1
AKR1B10 AKR1B15 AKR1C2 AKR1E2 AKR7A2 AKT1 AKT1S1 AKT2 AKT3 AKTIP ALAD ALAS1 ALCAM ALDH16A1 ALDH18A1 ALDH1B1 ALDH1L2 ALDH3A2 ALDH3B1 ALDH4A1 ALDH6A1 ALDH7A1 ALDH9A1 ALG1 ALG10
ALG10B ALG12 ALG13 ALG14 ALG2 ALG3 ALG5 ALG6 ALG8 ALG9 ALKBH1 ALKBH2 ALKBH5 ALKBH7 ALKBH8 ALLC ALMS1 ALOX5AP ALOXE3 ALPK2 ALS2 ALYREF AMACR AMD1 AMER1
AMFR AMIGO2 AMIGO3 AMMECR1L AMN1 AMOT AMOTL1 AMOTL2 AMPD2 AMT AMZ2 AMZ2P1 ANAPC1 ANAPC10 ANAPC11 ANAPC13 ANAPC15 ANAPC16 ANAPC2 ANAPC5 ANAPC7 ANG ANGEL1 ANGEL2 ANGPT1
ANGPTL1 ANGPTL2 ANGPTL4 ANGPTL5 ANK2 ANKAR ANKFY1 ANKH ANKHD1 ANKHD1-EIF4EBP3 ANKIB1 ANKLE2 ANKMY1 ANKMY2 ANKRA2 ANKRD1 ANKRD10 ANKRD11 ANKRD12 ANKRD13A ANKRD13C ANKRD13D ANKRD16 ANKRD17 ANKRD24
ANKRD26 ANKRD28 ANKRD30BL ANKRD33 ANKRD33B ANKRD34A ANKRD36 ANKRD36B ANKRD37 ANKRD39 ANKRD40 ANKRD42 ANKRD49 ANKRD50 ANKRD52 ANKRD53 ANKRD54 ANKRD9 ANKS1A ANKS3 ANKZF1 ANLN ANO10 ANO6 ANP32A
ANP32B ANP32E ANTXR1 ANTXR2 ANXA1 ANXA11 ANXA2 ANXA2R ANXA4 ANXA5 ANXA6 ANXA7 AOPEP AOX2P AP1AR AP1B1 AP1G1 AP1G2 AP1M1 AP2A1 AP2A2 AP2B1 AP2M1 AP2S1 AP3B1
AP3D1 AP3M1 AP3M2 AP3S1 AP3S2 AP4B1 AP4E1 AP4M1 AP4S1 AP5M1 AP5S1 AP5Z1 APAF1 APBA1 APBA3 APBB2 APBB3 APC APCDD1L APEH APEX1 APEX2 APH1A APH1B API5
APIP APLF APLP2 APMAP APOBEC3B APOBEC3C APOBEC3F APOBEC3G APOL2 APOL6 APOLD1 APOM APOO APP APPBP2 APPL1 APPL2 APRT APTX AQR AR ARAF ARAP3 ARCN1 AREL1
ARF1 ARF3 ARF4 ARF5 ARF6 ARFGAP1 ARFGAP2 ARFGAP3 ARFGEF1 ARFGEF2 ARFIP1 ARFIP2 ARGLU1 ARHGAP1 ARHGAP10 ARHGAP11A ARHGAP11B ARHGAP12 ARHGAP17 ARHGAP18 ARHGAP19 ARHGAP19-SLIT1 ARHGAP21 ARHGAP22 ARHGAP23
ARHGAP24 ARHGAP29 ARHGAP31 ARHGAP4 ARHGAP42 ARHGAP5 ARHGAP5-AS1 ARHGDIA ARHGEF1 ARHGEF10 ARHGEF10L ARHGEF11 ARHGEF12 ARHGEF17 ARHGEF2 ARHGEF26 ARHGEF26-AS1 ARHGEF40 ARHGEF7 ARID1A ARID1B ARID2 ARID3A ARID3B ARID4A
ARID4B ARID5B ARIH1 ARIH2 ARIH2OS ARK2N ARL1 ARL10 ARL13B ARL14 ARL14EP ARL15 ARL16 ARL2 ARL2-SNX15 ARL2BP ARL3 ARL4A ARL4C ARL5B ARL6 ARL6IP1 ARL6IP4 ARL6IP5 ARL6IP6
ARL8A ARL8B ARMC1 ARMC10 ARMC5 ARMC6 ARMC8 ARMC9 ARMCX1 ARMCX2 ARMCX3 ARMCX4 ARMCX5 ARMCX5-GPRASP2 ARMH1 ARMH3 ARNT ARNT2 ARPC1A ARPC2 ARPC3 ARPC4 ARPC4-TTLL3 ARPC5 ARPC5L
ARPIN ARPIN-AP3S2 ARPP19 ARRB2 ARRDC1-AS1 ARRDC3 ARRDC4 ARSB ARSD ARSI ARSJ ARSK ARSL ART3 ASAH1 ASAH2B ASAP1 ASAP3 ASB1 ASB16-AS1 ASB2 ASB3 ASB5 ASB6 ASB7
ASB8 ASCC1 ASCC2 ASCC3 ASF1A ASF1B ASH1L ASH2L ASNS ASNSD1 ASPH ASPHD1 ASPHD2 ASPM ASPSCR1 ASS1 ASTE1 ASXL1 ASXL2 ATAD1 ATAD2 ATAD2B ATAD3A ATAD3B ATAD5
ATE1 ATF1 ATF2 ATF3 ATF4 ATF5 ATF6 ATF6B ATF7 ATF7IP ATF7IP2 ATG10 ATG101 ATG12 ATG13 ATG14 ATG16L1 ATG16L2 ATG2A ATG2B ATG3 ATG4A ATG4B ATG4C ATG5
ATG7 ATG9A ATIC ATL1 ATL2 ATL3 ATM ATMIN ATN1 ATOH7 ATOX1 ATP10A ATP10D ATP11B ATP13A1 ATP1A1 ATP1B1 ATP1B3 ATP2A1 ATP2A2 ATP2B4 ATP5F1A ATP5F1B ATP5F1C ATP5F1D
ATP5F1E ATP5IF1 ATP5MC1 ATP5MC2 ATP5MC3 ATP5ME ATP5MF ATP5MF-PTCD1 ATP5MG ATP5PB ATP5PD ATP5PF ATP6AP2 ATP6V0A1 ATP6V0A2 ATP6V0C ATP6V0CP3 ATP6V0D1 ATP6V0E1 ATP6V0E2 ATP6V1A ATP6V1B2 ATP6V1C1 ATP6V1D ATP6V1E1
ATP6V1F ATP6V1G1 ATP6V1G2 ATP6V1H ATP7A ATP8A1 ATP8B1 ATP8B2 ATP8B3 ATP9B ATR ATRAID ATRN ATRX ATXN1 ATXN10 ATXN1L ATXN2 ATXN2L ATXN3 ATXN7 ATXN7L1 ATXN7L2 ATXN7L3 ATXN7L3B
AUNIP AUP1 AURKA AURKAIP1 AURKB AVEN AVL9 AVPI1 AXDND1 AXIN2 AXL AZI2 AZIN1 B2M B3GALNT2 B3GALT2 B3GALT4 B3GALT6 B3GAT3 B3GNT1 B3GNT9 B4GALT1 B4GALT2 B4GALT3 B4GALT4
B4GALT5 B4GALT7 B9D1 B9D2 BABAM1 BABAM2 BACC1 BACE2 BACH1 BACH2 BAD BAG1 BAG2 BAG3 BAG4 BAG5 BAHCC1 BAK1 BANF1 BANP BAP1 BARD1 BASP1 BATF2 BAX
BAZ1A BAZ1B BAZ2A BAZ2B BBC3 BBIP1 BBOF1 BBS1 BBS10 BBS12 BBS4 BBS5 BBS7 BBX BCAP29 BCAP31 BCAR3 BCAS2 BCAS3 BCAS4 BCAT1 BCCIP BCDIN3D BCKDHA BCKDHB
BCL10 BCL2A1 BCL2L1 BCL2L11 BCL2L12 BCL2L13 BCL2L2 BCL2L2-PABPN1 BCL3 BCL6 BCL7A BCL7B BCL7C BCL9 BCL9L BCLAF1 BCO1 BCRP2 BCS1L BDH2 BDKRB1 BDKRB2 BDNF BDNF-AS BDP1
BECN1 BEND6 BEST1 BET1 BET1L BFAR BFSP1 BHLHE40 BHLHE41 BHMT2 BICC1 BICD1 BICD2 BIN1 BIN3 BIRC2 BIRC3 BIRC6 BIVM BKGD BLCAP BLM BLMH BLOC1S1 BLOC1S1-RDH5
BLOC1S2 BLOC1S3 BLOC1S4 BLOC1S5 BLOC1S5-TXNDC5 BLOC1S6 BLVRA BLVRB BLZF1 BMAL1 BMAL2 BMERB1 BMP1 BMP2K BMPR1A BMPR2 BMS1 BMS1P4 BNC1 BNC2 BNIP1 BNIP2 BNIP3 BNIP3L BOC
BOD1 BOD1L1 BOLA1 BOLA3 BOLA3-DT BOP1 BORA BORCS6 BORCS7 BORCS7-ASMT BPGM BPHL BRAF BRAP BRAT1 BRCA1 BRCA2 BRCC3 BRD1 BRD3 BRD4 BRD8 BRD9 BRF1 BRF2
BRI3 BRI3BP BRIP1 BRIX1 BRK1 BRMS1 BRMS1L BROX BRPF1 BRPF3 BRWD1 BRWD1-AS1 BRWD3 BSCL2 BSDC1 BSG BSN BSN-DT BTAF1 BTBD1 BTBD10 BTBD19 BTBD3 BTBD6 BTBD7
BTBD9 BTD BTF3 BTF3L4 BTG1 BTG2 BTG3 BTN2A1 BTN2A2 BTN2A3P BTN3A1 BTN3A2 BTN3A3 BTRC BUB1 BUB1B BUB3 BUD13 BUD31 BYSL BZW1 BZW2 C10orf88 C11orf24 C11ORF48
C11orf58 C11orf65 C11orf68 C11orf71 C11orf91 C12orf43 C12orf57 C12orf60 C12orf75 C14orf119 C14orf132 C15orf40 C15orf61 C16orf46 C16orf86 C16orf95 C17orf100 C17orf58 C17orf67 C17orf75 C18ORF21 C18orf32 C18orf54 C18orf63 C19orf12
C19orf25 C19orf44 C19orf47 C19orf48P C19orf53 C19orf73 C1D C1GALT1 C1GALT1C1 C1orf122 C1orf174 C1orf198 C1orf216 C1orf220 C1orf50 C1orf52 C1orf53 C1orf54 C1orf56 C1orf74 C1QBP C1QTNF6 C1QTNF9B C1R C1RL
C1RL-AS1 C1S C20orf141 C20orf144 C20orf96 C21orf58 C21orf91 C22orf23 C22orf39 C22orf46P C2CD3 C2CD4B C2CD5 C2orf42 C2orf68 C2orf69 C2orf76 C3AR1 C3orf18 C3orf38 C3orf52 C3orf62 C4orf33 C4orf46 C4orf51
C5orf15 C5orf22 C5orf24 C5orf34 C6orf120 C6orf132 C6orf52 C6orf62 C6orf89 C7orf25 C8G C8orf33 C8orf44 C8orf44-SGK3 C8orf58 C8orf76 C9orf163 C9orf40 C9orf43 C9orf72 C9orf78 C9orf85 CA11 CA13 CA14
CA5BP1 CAAP1 CAB39 CAB39L CABIN1 CABYR CACNA1C CACNA2D1 CACNB1 CACNB3 CACTIN CACUL1 CACYBP CAD CADM1 CAGE1 CAHM CALCOCO2 CALCRL CALD1 CALM2 CALM3 CALR CALR3 CALU
CAMK1D CAMK2D CAMK2N1 CAMKMT CAMLG CAMSAP1 CAMSAP2 CAMTA1 CAMTA2 CAND1 CANT1 CANX CAP1 CAP2 CAPN10 CAPN15 CAPN2 CAPN5 CAPN7 CAPN9 CAPNS1 CAPRIN1 CAPRIN2 CAPS2 CAPZA1
CAPZA2 CAPZB CARD16 CARD19 CARD8 CARD9 CARF CARHSP1 CARINH CARM1 CARNMT1 CARS1 CARS2 CASC2 CASC3 CASD1 CASKIN2 CASP12 CASP2 CASP3 CASP4 CASP6 CASP7 CASP8 CASP8AP2
CASP9 CASS4 CAST CAT CATSPER2P1 CATSPERD CATSPERE CATSPERG CATSPERT CAV1 CAV2 CBARP CBFA2T2 CBFB CBL CBLB CBLL1 CBLN3 CBR1 CBR3 CBR4 CBX1 CBX3 CBX3P2 CBX4
CBX5 CBX6 CBX8 CBY1 CC2D1B CC2D2B CCAR1 CCAR2 CCBE1 CCDC102B CCDC107 CCDC117 CCDC12 CCDC121 CCDC122 CCDC124 CCDC126 CCDC127 CCDC134 CCDC136 CCDC137 CCDC138 CCDC14 CCDC142 CCDC148
CCDC15 CCDC150 CCDC157 CCDC159 CCDC169 CCDC169-SOHLH2 CCDC171 CCDC174 CCDC18 CCDC180 CCDC186 CCDC22 CCDC25 CCDC28A CCDC28B CCDC32 CCDC40 CCDC43 CCDC47 CCDC50 CCDC51 CCDC57 CCDC59 CCDC6 CCDC62
CCDC66 CCDC68 CCDC7 CCDC71 CCDC71L CCDC77 CCDC78 CCDC8 CCDC80 CCDC82 CCDC83 CCDC85B CCDC85C CCDC86 CCDC87 CCDC88A CCDC89 CCDC9 CCDC90B CCDC92 CCDC93 CCDC97 CCDC9B CCL1 CCL2
CCM2 CCN1 CCN2 CCNA2 CCNB1 CCNB1IP1 CCNB2 CCNC CCND1 CCND3 CCNG1 CCNG2 CCNH CCNI CCNJ CCNK CCNL1 CCNL2 CCNT1 CCNT2 CCNYL1 CCPG1 CCR10 CCRL2 CCS
CCSAP CCSER2 CCT2 CCT4 CCT5 CCT6A CCT6A2P CCT6A3P CCT6B CCT7 CCT8 CD109 CD151 CD160 CD164 CD200 CD248 CD274 CD276 CD2AP CD2BP2 CD302 CD4 CD44 CD46
CD47 CD55 CD58 CD59 CD63 CD68 CD81 CD82 CDA CDADC1 CDAN1 CDC123 CDC14A CDC14B CDC16 CDC20 CDC23 CDC25A CDC25B CDC25C CDC26 CDC27 CDC34 CDC37 CDC37L1
CDC40 CDC42 CDC42BPA CDC42BPB CDC42EP1 CDC42EP2 CDC42EP3 CDC42EP4 CDC42EP5 CDC42SE1 CDC42SE2 CDC45 CDC5L CDC7 CDC73 CDCA2 CDCA3 CDCA4 CDCA5 CDCA7 CDCA7L CDCA8 CDH11 CDH2 CDH4
CDH6 CDIN1 CDIP1 CDIPT CDK10 CDK11A CDK11B CDK12 CDK13 CDK14 CDK15 CDK16 CDK17 CDK19 CDK2 CDK20 CDK2AP1 CDK2AP2 CDK4 CDK5 CDK5R1 CDK5RAP2 CDK5RAP3 CDK6 CDK7
CDK8 CDK9 CDKAL1 CDKL1 CDKL3 CDKL5 CDKN1A CDKN1B CDKN2A CDKN2AIP CDKN2B CDKN2B-AS1 CDKN2C CDKN3 CDNF CDON CDPF1 CDR2 CDR2L CDS2 CDT1 CDV3 CEBPB CEBPD CEBPG
CEBPZ CELF1 CELF6 CELSR3 CEMP1 CENATAC CENPA CENPBD1P CENPC CENPE CENPF CENPH CENPK CENPL CENPN CENPO CENPP CENPQ CENPS CENPS-CORT CENPT CENPU CENPV CENPW CEP112
CEP120 CEP126 CEP135 CEP15 CEP162 CEP164 CEP170 CEP170P1 CEP19 CEP192 CEP250 CEP290 CEP295 CEP350 CEP41 CEP44 CEP57 CEP57L1 CEP63 CEP68 CEP70 CEP76 CEP78 CEP83 CEP85
CEP85L CEP89 CEP95 CEP97 CEPT1 CERS2 CERS5 CERT1 CES2 CETN3 CETN4P CFAP119 CFAP184 CFAP20 CFAP20DC CFAP210 CFAP298 CFAP300 CFAP36 CFAP410 CFAP418 CFAP52 CFAP53 CFAP61 CFAP68
CFAP97 CFAP97D1 CFDP1 CFL1 CFL1P1 CFL2 CFLAR CFLAR-AS1 CGGBP1 CGRRF1 CH25H CHAC1 CHAC2 CHAF1A CHAF1B CHAMP1 CHCHD1 CHCHD2 CHCHD3 CHCHD4 CHCHD5 CHCHD7 CHD1 CHD1L CHD2
CHD3 CHD4 CHD6 CHD8 CHD9 CHEK1 CHEK2 CHERP CHFR CHI3L2 CHIC1 CHIC2 CHKA CHKB CHKB-CPT1B CHM CHMP1A CHMP1B CHMP2A CHMP2B CHMP3 CHMP4A CHMP4B CHMP5 CHORDC1
CHP1 CHPF CHPF2 CHPT1 CHRAC1 CHRM2 CHRNA1 CHRNA5 CHRNA9 CHST11 CHST14 CHST7 CHSY1 CHTF8 CHTOP CHUK CHURC1 CHURC1-FNTB CIAO1 CIAPIN1 CIART CIB1 CIDECP1 CIMIP6 CINP
CIPC CIRBP CIRBP-AS1 CIRSR CISD1 CISD2 CISD3 CITED2 CKAP2 CKAP2L CKAP4 CKLF CKLF-CMTM1 CKS1B CKS2 CLASP1 CLASP2 CLASRP CLCC1 CLCF1 CLCN2 CLCN3 CLCN6 CLCN7 CLDN11
CLDN12 CLDN15 CLDN16 CLDN6 CLDN7 CLDND1 CLDND2 CLEC11A CLEC16A CLEC2B CLEC2D CLEC9A CLHC1 CLIC2 CLIC3 CLIC4 CLINT1 CLIP1 CLIP4 CLK1 CLK2 CLK4 CLMP CLN3 CLN5
CLN6 CLN8 CLNS1A CLOCK CLP1 CLPB CLPS CLPTM1 CLPX CLSPN CLTA CLTB CLTC CLU CLUH CMAHP CMAS CMBL CMC1 CMC2 CMC4 CMPK1 CMSS1 CMTM2 CMTM3
CMTM6 CMTM7 CMTR1 CMTR2 CNBP CNDP2 CNIH1 CNIH4 CNKSR3 CNN1 CNN2 CNN3 CNNM2 CNOT1 CNOT10 CNOT11 CNOT2 CNOT3 CNOT4 CNOT6 CNOT6L CNOT7 CNOT8 CNP CNPPD1
CNPY2 CNPY3 CNPY4 CNRIP1 CNST CNTD1 CNTLN CNTNAP1 CNTROB COA1 COA3 COA4 COA5 COA6 COA7 COA8 COASY COBLL1 COG1 COG2 COG3 COG4 COG5 COG7 COG8
COIL COL12A1 COL16A1 COL1A1 COL1A2 COL24A1 COL27A1 COL3A1 COL4A1 COL4A2 COL4A5 COL4A6 COL5A1 COL5A2 COL5A3 COL6A1 COL6A2 COL6A3 COL6A4P1 COL7A1 COL8A1 COL9A2 COLEC11 COLGALT1 COMMD10
COMMD2 COMMD3 COMMD3-BMI1 COMMD4 COMMD5 COMMD6 COMMD7 COMMD8 COMT COPA COPB1 COPB2 COPE COPG1 COPG2 COPS2 COPS3 COPS4 COPS5 COPS6 COPS7A COPS7B COPS8 COPZ1 COPZ2
COQ10A COQ10B COQ2 COQ3 COQ4 COQ5 COQ6 COQ7 COQ8A COQ8B COQ9 CORO1B CORO1C COTL1 COX10 COX11 COX14 COX15 COX16 COX17 COX18 COX19 COX20 COX4I1 COX5A
COX5B COX6B1 COX6C COX7A2 COX7A2L COX7B COX7C COX8A CPA4 CPA6 CPAP CPD CPEB2 CPEB3 CPEB4 CPED1 CPLANE1 CPNE1 CPOX CPQ CPS1 CPSF1 CPSF2 CPSF3 CPSF4
CPSF6 CPSF7 CPT1A CPT1C CPT2 CPTP CRABP2 CRADD CRAMP1 CRAT CRCP CREB1 CREB3 CREB3L1 CREB3L2 CREB3L4 CREBL2 CREBRF CREBZF CRELD1 CRELD2 CREM CRIM1 CRIP2 CRIPT
CRK CRKL CRLF3 CRLS1 CROT CRTAP CRTC2 CRTC3 CRY1 CRY2 CRYAB CRYBB2P1 CRYL1 CRYM CRYZ CRYZL1 CS CSAD CSDC2 CSDE1 CSE1L CSF1 CSF1R CSGALNACT1 CSGALNACT2
CSNK1A1 CSNK1D CSNK1E CSNK1G1 CSNK1G2 CSNK1G3 CSNK2A1 CSPP1 CSRNP1 CSRNP2 CSRP1 CSRP2 CST3 CSTF1 CSTF2T CSTF3 CT62 CTAGE1 CTBP1 CTBP1-DT CTBP2 CTBS CTC1 CTCF CTDNEP1
CTDP1 CTDSP1 CTDSP2 CTDSPL CTDSPL2 CTF1 CTH CTHRC1 CTIF CTNNA1 CTNNAL1 CTNNB1 CTNNBIP1 CTNND1 CTNS CTPS1 CTR9 CTSA CTSB CTSC CTSL CTSO CTSS CTTN CTTNBP2
CTTNBP2NL CTU1 CUEDC1 CUEDC2 CUL1 CUL2 CUL3 CUL4A CUL5 CUL7 CUL9 CUTA CUTC CWC15 CWC22 CWC25 CWC27 CWF19L1 CX3CR1 CXCL10 CXCL2 CXCL3 CXorf38 CXorf58 CXXC1
CYB561A3 CYB561D2 CYB5A CYB5B CYB5D1 CYB5D2 CYB5R1 CYB5R3 CYB5R4 CYBC1 CYBRD1 CYCS CYFIP1 CYLD CYP20A1 CYP2R1 CYP2U1 CYP46A1 CYP4V2 CYP51A1 CYREN CYSTM1 CYTH1 CYTH2 CZIB
DAAM1 DAB2 DAB2IP DACT1 DACT3 DAD1 DAG1 DAGLB DALRD3 DANCR DAP DAP3 DAPK3 DARS1 DARS2 DAW1 DAZAP1 DAZAP2 DBF4 DBF4B DBI DBIL5P DBN1 DBNDD1 DBNL
DBP DBR1 DBT DCAF10 DCAF11 DCAF12 DCAF13 DCAF16 DCAF17 DCAF4 DCAF5 DCAF6 DCAF7 DCAF8 DCAKD DCBLD1 DCBLD2 DCDC1 DCK DCLK2 DCLRE1A DCLRE1B DCLRE1C DCN DCP1A
DCP1B DCP2 DCPH1 DCPS DCTD DCTN1 DCTN2 DCTN4 DCTN5 DCTN6 DCUN1D1 DCUN1D2 DCUN1D3 DCUN1D4 DCUN1D5 DCXR DDA1 DDAH1 DDAH2 DDB1 DDB2 DDHD1 DDHD2 DDI2 DDIAS
DDIT3 DDIT4 DDOST DDR2 DDRGK1 DDX1 DDX10 DDX11 DDX11L2 DDX12P DDX17 DDX18 DDX19A DDX19B DDX20 DDX21 DDX23 DDX24 DDX25 DDX27 DDX28 DDX31 DDX39A DDX39B DDX3X
DDX3Y DDX41 DDX42 DDX46 DDX47 DDX49 DDX5 DDX50 DDX51 DDX52 DDX54 DDX55 DDX56 DDX59 DDX6 DDX60 DDX60L DEAF1 DECR1 DEDD DEDD2 DEGS1 DEK DEMA1 DENND1A
DENND1B DENND2A DENND2C DENND3 DENND4A DENND4B DENND5A DENND5B DENND6A DENND6B DENR DEPDC1 DEPDC1B DEPDC4 DEPDC5 DEPDC7 DEPP1 DERA DERL1 DERL2 DESI1 DESI2 DGLUCY DIPK2A DMAC2
DMAC2L DNAAF19 DNAAF8 DNAAF9 DNAI7 DORIP1 EMSY EOLA1 EOLA2 EPCIP-AS1 ERG28 FAAP100 FAAP20 FAAP24 FAM174C FERRY3 FIRRM FLACC1 FMC1 FSAF1 GATD3 GET3 GOLM2 GPAT3 GPAT4
HAPSTR1 HDHD5-AS1 HDIP1 HIKESHI HPF1 HROB IFT38 IHO1 ILRUN INTS11 INTS13 INTS15 INTS6L JHY KICS2 KNL1 KYAT1 KYAT3 LIAT1 LINC02693 LINC02817 LINC02872 LINC02875 LINC02897 LINC02902
LINC03042 LTAP1 LY6S-AS1 MAIP1 MAPDA MCUB METTL26 MIA2 MICOS13 MIR1915HG MIX23 MOSMO MRNIP MTNAP1 MTRES1 MTRFR MYG1 NAXD NCBP3 NKAPD1 NOCT ODAD1 ODAD2 ODAD3 ODR4
PALM2AKAP2 PCOTH PEX39 PHAF1 PIERCE1 PKD1L1-AS1 POLR1G PRMT2IP PRXL2C QNG1 QTGAL RAB5IF RBIS REX1BD RIGI RIMOC1 RIOX1 RLIG1 RMP64 RNF32-DT RPP38-DT RTL10 RUSF1 S1PR3 SAMTOR
SELENOH SGF29 SHLD1 SLF1 SLIRP-OT1 SMIM29 SNHG28 SNHG32 SPINDOC SPMIP3 SPOUT1 STEEP1 STMP1 SVBP TCIM TIMM29 TLE5 TMEM267 TMEM268 TRAPPC14 TRIR TRMO TSLIG2 UQCC6 UTP4
VMA22 VPS35L VPS50 VSIR WASHC3 WDCP YJU2 YJU2B YWHAH-AS1 ZFTA ZNF22-AS1 ZNG1B
